microRNA set: antibiotic metabolic process
Species: Homo sapiens
Database: miEAA, miRPathDB GO Biological process mature

microRNAs (3):
hsa-miR-153-3p, hsa-miR-155-5p, hsa-miR-574-3p
